negative regulation of homotypic cell-cell adhesion
Caenorhabditis elegans, Gene Ontology annotations

Any process that stops, prevents, or reduces the frequency, rate, or extent of homotypic cell-cell adhesion.

Identifier: GO:0034111
Parent terms: is a negative regulation of cell-cell adhesion; is a regulation of homotypic cell-cell adhesion
Regulates: negatively regulates homotypic cell-cell adhesion
Aspect: biological process
Evidence codes: IEA electronic annotation

Genes annotated directly (1):
- dpy-11 (Thioredoxin-related transmembrane protein 1): involved in, IEA
